Transcription factor: kn (knot)
Species: Drosophila melanogaster
Database: TFLink, small-scale evidence

Targets (2):
- hh (hedgehog): electrophoretic mobility shift assay [REDfly]; PMID 20965965, 22005665
- kn (knot): experimental interaction detection [REDfly]; PMID 20965965, 20056681
